Organism: Mus musculus
Source: miEAA, miRTarBase mature

microRNAs (2):
mmu-miR-9-5p, mmu-miR-340-5p

microRNA set: Lancl3
